DYNC1I2 (Homo sapiens): relations recorded in curated interaction databases

DYNC1I2 interacts with ABCD1 (BioGRID) [PMID 33961781]; ABCF1 (BioGRID) [PMID 22863883]; ACTG1 (BioGRID) [PMID 35271311]; ACTR10 (BioGRID) [PMID 28718761, 35271311]; ACTR1A (BioGRID) [PMID 28718761, 35271311]; ACTR1B (BioGRID) [PMID 28718761, 35271311]; ADD1 (BioGRID) [PMID 26344197]; ADD3 (BioGRID) [PMID 26344197]; ADRM1 (BioGRID) [PMID 35831314]; AGPAT5 (BioGRID) [PMID 28718761]; AHNAK2 (BioGRID) [PMID 26344197]; AIP (BioGRID) [PMID 28718761]; AKAP12 (BioGRID) [PMID 22863883]; AKTIP (BioGRID) [PMID 28718761]; ALDH7A1 (BioGRID) [PMID 28718761]; APEX1 (BioGRID) [PMID 28986522]; APP (IntAct) [PMID 30664241]; APRT (BioGRID) [PMID 28718761]; ARAF (BioGRID) [PMID 28718761]; ARIH2 (BioGRID) [PMID 31253590]; ASH2L (BioGRID) [PMID 35831314]; ASXL1 (BioGRID) [PMID 36180891]; ASXL2 (BioGRID) [PMID 36180891]; ATE1 (BioGRID) [PMID 28718761]; ATP5MF-PTCD1 (BioGRID) [PMID 28718761].
DYNC1I2 interacts with BAP1 (BioGRID) [PMID 35446349]; BCKDK (BioGRID) [PMID 28718761]; BICD1 (BioGRID) [PMID 28718761]; BICD2 (BioGRID) [PMID 28718761, 34079125]; BRCA1 (BioGRID) [PMID 26831064]; BRIX1 (BioGRID) [PMID 34079125]; BTF3L4 (BioGRID) [PMID 28718761]; C9orf78 (BioGRID) [PMID 35241646]; CAPN7 (BioGRID) [PMID 28718761]; CAPZB (BioGRID) [PMID 35271311]; CARM1 (BioGRID) [PMID 35831314]; CCAR1 (BioGRID) [PMID 26344197]; CCDC136 (BioGRID) [PMID 32296183]; CCNF (BioGRID) [PMID 36114006]; CCSER2 (BioGRID) [PMID 34079125]; CCT2 (BioGRID) [PMID 28718761, 34079125]; CCT3 (BioGRID) [PMID 34079125]; CCT4 (BioGRID) [PMID 34079125]; CCT5 (BioGRID) [PMID 28718761, 34079125]; CCT6A (BioGRID) [PMID 28718761, 34079125]; CCT6B (BioGRID) [PMID 28718761]; CCT7 (BioGRID) [PMID 28718761]; CCT8 (BioGRID) [PMID 28718761, 34079125]; CDK7 (BioGRID) [PMID 36042349]; CENPE (BioGRID) [PMID 28718761, 34079125].
DYNC1I2 interacts with CFH (BioGRID) [PMID 34943047]; CFI (BioGRID) [PMID 28718761]; CFTR (IntAct) [PMID 36012204]; CLASP1 (BioGRID) [PMID 35271311]; CLASP2 (BioGRID) [PMID 35271311]; CLIP1 (BioGRID) [PMID 35271311]; CNN2 (BioGRID) [PMID 35831314]; COMMD2 (BioGRID) [PMID 28718761]; CPSF6 (BioGRID) [PMID 35831314]; CUL3 (IntAct/BioGRID) [PMID 21145461]; DCTD (BioGRID) [PMID 28718761]; DCTN1 (IntAct/BioGRID/HPRD) [PMID 8522607, 26344197, 26638075, 28718761, 34079125, 35271311]; DCTN2 (BioGRID) [PMID 28718761, 34079125, 35271311]; DCTN3 (BioGRID) [PMID 28718761, 35271311]; DCTN4 (BioGRID) [PMID 28718761, 34079125, 35271311]; DCTN6 (BioGRID) [PMID 28718761]; DDB1 (BioGRID) [PMID 35831314]; DDX1 (BioGRID) [PMID 22863883]; DECR1 (BioGRID) [PMID 28718761]; DEPDC1B (BioGRID) [PMID 34079125]; DNAH7 (IntAct/BioGRID) [PMID 20360068, 28718761]; DNAJA1 (BioGRID) [PMID 28718761, 35831314]; DNAJA2 (BioGRID) [PMID 28718761, 34079125]; DNAJB3 (BioGRID) [PMID 33961781]; DNAJC12 (BioGRID) [PMID 28718761].
DYNC1I2 interacts with DYNC1H1 (IntAct/BioGRID) [PMID 22863883, 24986880, 26344197, 26496610, 28514442, 28718761 and 4 more]; DYNC1I1 (IntAct/BioGRID) [PMID 28514442, 28718761, 33961781]; DYNC1LI1 (IntAct/BioGRID) [PMID 22863883, 26344197, 28514442, 28718761, 33961781, 34079125 and 1 more]; DYNC1LI2 (IntAct/BioGRID) [PMID 22863883, 24986880, 26344197, 28514442, 28718761, 33961781 and 2 more]; DYNLL1 (IntAct/BioGRID) [PMID 17353931, 20360068, 24986880, 26496610, 28718761, 33961781 and 2 more]; DYNLL2 (IntAct/BioGRID) [PMID 27173435, 28718761, 33961781, 35271311]; DYNLRB1 (IntAct/BioGRID) [PMID 22863883, 24986880, 25416956, 28718761, 35271311]; DYNLRB2 (BioGRID) [PMID 26344197]; DYNLT1 (IntAct/BioGRID) [PMID 24986880, 26638075, 27173435, 28718761, 32296183, 33961781 and 1 more]; DYNLT3 (IntAct/BioGRID/HPRD) [PMID 16189514, 28718761, 31515488, 32296183, 33961781, 35271311]; ECT2 (BioGRID) [PMID 22990118]; EFTUD2 (BioGRID) [PMID 28515276]; EGLN3 (BioGRID) [PMID 26972000]; EIF3A (BioGRID) [PMID 22863883]; EIF3B (BioGRID) [PMID 22863883]; EIF3CL (BioGRID) [PMID 22863883]; EIF3G (BioGRID) [PMID 22863883]; EIF3K (BioGRID) [PMID 22863883]; ELMO2 (BioGRID) [PMID 28718761]; ERC1 (BioGRID) [PMID 28718761]; ERLIN1 (BioGRID) [PMID 28718761]; ESR2 (BioGRID) [PMID 29509190]; EZR (BioGRID) [PMID 34079125]; FAM110B (BioGRID) [PMID 28718761]; FHIP1A (BioGRID) [PMID 28718761].
DYNC1I2 interacts with FKBP4 (BioGRID/HPRD) [PMID 11751894, 34079125]; FLII (BioGRID) [PMID 34079125]; GEMIN5 (BioGRID) [PMID 35831314]; GLMN (BioGRID) [PMID 28718761]; GNL1 (IntAct/BioGRID) [PMID 28514442, 33961781]; GNS (BioGRID) [PMID 35831314]; GOSR1 (BioGRID) [PMID 28718761]; GSK3B (BioGRID) [PMID 30711629]; GSPT1 (BioGRID) [PMID 35831314]; H2BC3 (BioGRID) [PMID 27248496]; H3C13 (BioGRID) [PMID 28718761]; H3C14 (BioGRID) [PMID 28718761]; H3C15 (BioGRID) [PMID 28718761]; H4C1 (BioGRID) [PMID 27248496]; H4C11 (BioGRID) [PMID 27248496]; H4C12 (BioGRID) [PMID 27248496]; H4C13 (BioGRID) [PMID 27248496]; H4C14 (BioGRID) [PMID 27248496]; H4C15 (BioGRID) [PMID 27248496]; H4C16 (BioGRID) [PMID 27248496]; H4C2 (BioGRID) [PMID 27248496]; H4C3 (BioGRID) [PMID 27248496]; H4C4 (BioGRID) [PMID 27248496]; H4C5 (BioGRID) [PMID 27248496]; H4C6 (BioGRID) [PMID 27248496].
DYNC1I2 interacts with H4C8 (BioGRID) [PMID 27248496]; H4C9 (BioGRID) [PMID 27248496]; HEXIM1 (BioGRID) [PMID 29845934]; HNRNPA0 (BioGRID) [PMID 22863883]; HNRNPF (BioGRID) [PMID 35831314]; HNRNPH3 (BioGRID) [PMID 28718761]; HOOK1 (BioGRID) [PMID 28718761, 34079125]; HOOK3 (BioGRID) [PMID 28718761]; HSP90AA1 (HPRD) [PMID 11751894]; HSP90AB1 (BioGRID) [PMID 28718761]; HSPA1A (BioGRID) [PMID 32687490]; HSPA1B (BioGRID) [PMID 32687490]; HSPA5 (BioGRID) [PMID 35831314]; HSPA7 (BioGRID) [PMID 32687490]; HSPA8 (BioGRID) [PMID 32687490]; HSPH1 (BioGRID) [PMID 35831314]; IPO5 (BioGRID) [PMID 35831314]; IQGAP1 (BioGRID) [PMID 35831314]; ITK (IntAct/BioGRID) [PMID 28514442, 33961781]; JUN (IntAct) [PMID 25609649]; KAT6A (BioGRID) [PMID 36180891]; KBTBD2 (BioGRID) [PMID 28718761]; KDM1B (IntAct/BioGRID) [PMID 26496610]; KIF5B (BioGRID) [PMID 35831314]; KLC1 (BioGRID) [PMID 35831314].
DYNC1I2 interacts with KPNA3 (BioGRID) [PMID 35831314]; KRT19 (BioGRID) [PMID 28718761]; KRT9 (BioGRID) [PMID 28718761]; LARP7 (BioGRID) [PMID 26725010, 29845934]; LRRC49 (BioGRID) [PMID 34079125]; LUC7L2 (BioGRID) [PMID 35831314]; LUC7L3 (BioGRID) [PMID 35831314]; MAP2 (BioGRID) [PMID 22863883]; MAP4 (BioGRID) [PMID 35831314]; MAPK3 (IntAct/BioGRID) [PMID 26496610]; MAPRE1 (IntAct/BioGRID) [PMID 26496610, 35271311]; MAPT (IntAct) [PMID 35063084]; MECOM (BioGRID) [PMID 23858473]; MGARP (BioGRID) [PMID 33961781]; MGST1 (BioGRID) [PMID 28718761]; MIPOL1 (BioGRID) [PMID 28718761]; MLF1 (BioGRID) [PMID 28718761]; MLLT11 (BioGRID) [PMID 28718761]; MOB3C (BioGRID) [PMID 37536630]; MRPL14 (BioGRID) [PMID 28718761]; MRPS6 (BioGRID) [PMID 28718761]; MSX2 (BioGRID) [PMID 35356984]; MYC (BioGRID) [PMID 29467282]; MYH9 (BioGRID) [PMID 35831314]; MYL6B (BioGRID) [PMID 28718761].
DYNC1I2 interacts with NDC80 (BioGRID) [PMID 28718761]; NDRG1 (BioGRID) [PMID 28718761]; NDUFS6 (BioGRID) [PMID 28718761]; NECAB2 (IntAct/BioGRID) [PMID 32296183]; NECAP2 (BioGRID) [PMID 28718761]; NIN (IntAct/BioGRID) [PMID 26638075, 28718761, 34079125]; NINL (BioGRID) [PMID 26485645, 28718761]; NOB1 (BioGRID) [PMID 28718761]; NPM1 (IntAct/BioGRID) [PMID 30021884]; NR3C1 (HPRD) [PMID 11751894]; NTRK1 (BioGRID) [PMID 25921289]; NUDC (BioGRID) [PMID 34079125]; NUDCD3 (BioGRID) [PMID 34079125]; PABPC1 (BioGRID) [PMID 35831314]; PAFAH1B1 (IntAct/BioGRID) [PMID 27173435, 34079125, 35271311]; PAFAH1B2 (IntAct) [PMID 26496610]; PAPSS1 (IntAct/BioGRID) [PMID 28514442, 33961781]; PARG (BioGRID) [PMID 35831314]; PDCL (BioGRID) [PMID 28718761]; PDHX (BioGRID) [PMID 28718761]; PDIA4 (BioGRID) [PMID 35831314]; PEX14 (BioGRID) [PMID 21525035]; PFDN1 (BioGRID) [PMID 28718761]; PFDN2 (BioGRID) [PMID 28718761, 34079125]; PFDN4 (BioGRID) [PMID 28718761].
DYNC1I2 interacts with PFDN5 (BioGRID) [PMID 28718761, 34079125]; PFDN6 (BioGRID) [PMID 28718761, 34079125]; PHKB (BioGRID) [PMID 28718761]; PINK1 (BioGRID) [PMID 31300519]; PIP5K1A (BioGRID) [PMID 35831314]; PLEKHA4 (BioGRID) [PMID 31091453]; PNN (HPRD) [PMID 16169070]; PPFIA1 (IntAct/BioGRID) [PMID 32296183]; PPID (BioGRID) [PMID 28718761]; PPP2R2A (BioGRID) [PMID 35831314]; PRKAR2B (IntAct/BioGRID) [PMID 26496610]; PRKN (BioGRID) [PMID 35256949, 35509820]; PRUNE2 (BioGRID) [PMID 22863883]; PSMA2 (BioGRID) [PMID 26344197]; PSMA5 (BioGRID) [PMID 26344197]; PSMB6 (BioGRID) [PMID 35831314]; PSMB7 (BioGRID) [PMID 35831314]; PSMC1 (BioGRID) [PMID 35831314]; PSMC5 (BioGRID) [PMID 22863883, 35831314]; PSMD1 (BioGRID) [PMID 35831314]; PSMD10 (BioGRID) [PMID 35831314]; PSMD14 (BioGRID) [PMID 28718761]; PSMD3 (BioGRID) [PMID 35831314]; PSMD4 (BioGRID) [PMID 35831314]; PSMD6 (BioGRID) [PMID 35831314].
DYNC1I2 interacts with PSMD8 (BioGRID) [PMID 22863883]; PTPN1 (BioGRID) [PMID 35831314]; PXN (BioGRID) [PMID 22553211]; RARA (BioGRID) [PMID 30021884]; RASEF (BioGRID) [PMID 28718761]; RBBP4 (BioGRID) [PMID 35831314]; RBBP7 (BioGRID) [PMID 35831314]; RBFOX2 (BioGRID) [PMID 28718761]; RGS12 (BioGRID) [PMID 28718761]; RIN3 (IntAct/BioGRID) [PMID 32552912]; RMC1 (BioGRID) [PMID 28718761]; RNF2 (BioGRID) [PMID 24457600, 35271311]; RPL15 (BioGRID) [PMID 34079125]; RPL28 (BioGRID) [PMID 28718761]; RPS13 (BioGRID) [PMID 22863883]; RPS26 (BioGRID) [PMID 22863883]; RPS5 (BioGRID) [PMID 22863883]; RSRP1 (IntAct/BioGRID) [PMID 26496610]; RSU1 (BioGRID) [PMID 28718761]; RUFY1 (BioGRID) [PMID 28718761, 36282215]; RUVBL1 (BioGRID) [PMID 28718761, 35831314]; RUVBL2 (BioGRID) [PMID 28718761, 35831314]; SERBP1 (BioGRID) [PMID 22863883]; SH3GL2 (BioGRID) [PMID 28718761]; SIMC1 (BioGRID) [PMID 28718761].
DYNC1I2 interacts with SIRT2 (BioGRID) [PMID 34079125]; SLC16A11 (IntAct) [PMID 28666119]; SLC39A9 (BioGRID) [PMID 28718761]; SNRPD2 (BioGRID) [PMID 35831314]; SPHK2 (BioGRID) [PMID 30250299]; SRRM2 (BioGRID) [PMID 16159877]; SRSF9 (BioGRID) [PMID 35831314]; STAU1 (BioGRID) [PMID 36232890]; STIP1 (BioGRID) [PMID 33239621]; STRAP (BioGRID) [PMID 35831314]; STUB1 (BioGRID) [PMID 28718761]; STXBP2 (BioGRID) [PMID 28718761]; TAF6 (BioGRID) [PMID 35831314]; TBC1D1 (BioGRID) [PMID 28718761]; TCP1 (BioGRID) [PMID 34079125]; TCTE1 (IntAct) [PMID 26638075]; TFB2M (BioGRID) [PMID 28718761]; TGM3 (BioGRID) [PMID 28718761]; TIMM44 (BioGRID) [PMID 28718761]; TMEM209 (BioGRID) [PMID 28718761]; TMEM41B (BioGRID) [PMID 28718761]; TNIP2 (BioGRID) [PMID 27609421]; TP53 (BioGRID) [PMID 32807901]; TRIM14 (BioGRID) [PMID 29053956]; TRIM28 (BioGRID) [PMID 29955894, 35831314].
DYNC1I2 interacts with TRIM67 (BioGRID) [PMID 36215168]; TRMT112 (BioGRID) [PMID 28718761]; TSNAX (BioGRID) [PMID 35831314]; TUBA1C (BioGRID) [PMID 28718761]; TUBB4A (BioGRID) [PMID 28718761]; TUBB4B (BioGRID) [PMID 35271311]; TUBGCP3 (BioGRID) [PMID 23443559]; U2AF2 (BioGRID) [PMID 35831314]; UBC (BioGRID) [PMID 16196087]; UBE3C (BioGRID) [PMID 28718761]; UBQLN1 (BioGRID) [PMID 33277362]; UNC45A (BioGRID) [PMID 28718761]; VBP1 (BioGRID) [PMID 28718761, 34079125]; VCP (BioGRID) [PMID 23383273]; VIRMA (BioGRID) [PMID 29507755]; VPS29 (BioGRID) [PMID 28718761]; WDR5 (BioGRID) [PMID 35831314]; WDR76 (BioGRID) [PMID 27248496]; XRCC5 (IntAct/BioGRID) [PMID 26496610]; YBX1 (BioGRID) [PMID 22863883]; YWHAE (BioGRID) [PMID 35271311]; YWHAQ (BioGRID) [PMID 28718761]; ZNF565 (BioGRID) [PMID 28718761]; ZRANB1 (BioGRID) [PMID 35944360].
DYNC1I2 is in a complex with DYNC1H1 (IntAct) [PMID 14681455, 24986880]; DYNC1LI2 (IntAct) [PMID 14681455, 24986880]; DYNLL1 (IntAct) [PMID 14681455, 24986880]; DYNLRB1 (IntAct) [PMID 14681455, 24986880]; DYNLT1 (IntAct) [PMID 14681455, 24986880].